# INSM2 (INSM transcriptional repressor 2)

Organism: Homo sapiens
Source: ChEA3, GTEx co-expression library
Content: the 300 genes whose expression follows the factor's most closely across GTEx samples

Co-expressed genes (300):
INA, PNMA2, TMEM196, NRSN1, NAP1L5, SYNGR3, PNMA8B, ATCAY, GABRG2, NSF, UCHL1, SULT4A1, MAP7D2, RAB6B, B4GAT1, MAGEE1, RAB3C, TAGLN3, LINC01122, FAIM2, PABPC1L2B, CHRNB2, CTXN2, MOAP1, GLRB,
INPP5F, GRM7, RTN3, VSTM2A, PRKAR1B, MAP2, RAB3A, PNMA8A, KCNIP4, GAP43, CALM3, FBLL1, TMEM130, GAD1, ELAVL4, GABRA3, LRRTM2, KIF3C, BEX5, SYNJ1, PREPL, NAPB, ACOT7, GNG3, MLLT11,
SYP, PNMA3, FAM120A2P, MORN4, CDK5R2, KCNQ3, GPR45, JAKMIP1, SV2A, MAP1A, AGBL4, CSRNP3, C2orf80, SLC4A10, PABPC1L2A, YWHAG, APBA1, TMEM132D, SNTG1, DACH2, CDH8, CNTNAP2, SMIM10L2B, VSTM2A-OT1, DCX,
PTPRN2, CCDC184, EFNB3, NAP1L3, BEX1, EPB41L1, ELAVL2, FRMPD4, NRG3, CEP15, SVOP, NAP1L2, CDK5, ATP1A3, HMGCLL1, SMIM17, DNAJC6, STMN3, GRIA3, CELF4, LRRTM3, MYT1L, BEX4, PLPPR5, EPHX4,
DPF1, VWC2L, MAPK10, NYAP1, PIANP, ADGRA1, SORCS3, ASTN1, ATL1, PRKACB, TUBB3, GDAP1L1, ATP6V1A, TSPYL4, C11orf87, OLFM3, GDAP1, KRT222, GPRASP3, PPP2R2B, CLEC2L, ZDHHC22, DLGAP2, ZNF365, CAMK1G,
SCN1A, PACSIN1, KIF3A, CHN1, IDS, PHF24, GRIN1, SCAMP5, RGS7, KNCN, ARF3, C1orf216, CELF5, DPP10, ANKRD34C-AS1, TMEM59L, GABRB3, WDR7, CDK5R1, BRINP1, BTBD8, PTPRD-DT, SYT13, RIMKLA, CSMD1,
CEND1, GPRASP2, CPLX1, DCTN1-AS1, KIFAP3, PIN1, ATP9A, SERPINI1, BEX2, GRIN2B, RALYL, MYO5A, CASKIN1, GDPD1, NECAP1, SERP2, LIN28B-AS1, SLC9A6, KIF1A, LRRTM4, PITHD1, BRSK1, FRRS1L, SLC22A17, SH2D5,
NSG2, SYT1, TUBB2A, LINC01234, GRIA2, PHYHIPL, VSTM5, ARHGEF9, SYN2, NDFIP1, KIAA1549L, NRSN2, MIR124-2HG, STK32C, NALF1, LRRC4C, VAMP2, AASDHPPT, CSMD3, SYT3, SYN1, NELL1, RNFT2, KIAA0319, YWHAH,
TERF2IP, LRTM2, HECW1, SLC6A17, LINC01793, CDIP1, ATP6V1C1, ADGRB2, LIMK1, AJAP1, FSD1, SLITRK5, CIT, REEP2, CACNG3, PPP3R1, SYT5, FAM169A, PTPRT, CNTNAP5, SEPTIN3, ARL6IP1, DLX1, ELFN2, MAP2K4,
NEFM, NKIRAS1, ADGRB1, LMTK3, CAMTA1, GPR158-AS1, GNB1, ASIC2, TSPYL1, TSPAN7, RTN1, FAM234B, TPPP, SNPH, LRRC4B, PPP2R2C, TCEAL7, SCN3A, GAD2, MGAT5B, SYT11, PRMT8, ERC2, ARNT2, RIMS4,
RGS4, CADPS, LINC01166, NGRN, STOML1, ATP6V1H, HAR1B, SCOC, BTRC, FAM81A, PGM2L1, ATP6V0A1, SNX32, ZIM2-AS1, LRFN5, RIMS3, ASPNAT, LINC02389, DLG4, LASP1NB, RPH3A, DLG2, NCAM2, MDGA2, CADM2,
NRGN, LINC01963, AP3M2, LSAMP, TCEAL5, NPM2, SLC2A13, RAB6A, RAPGEF4-AS1, KCNF1, PPFIA2, ATP13A2, TRIM37, TCEAL6, NELL2, CGREF1, SHISA9, CTNNA2, RAB39B, BRINP2, MAPRE3, PLPPR3, PCDH8, ACTR3B, SEZ6L
